GO term: endothelial cell differentiation
Species: Rattus norvegicus
Database: Gene Ontology annotations
Description: The process in which a mesodermal, bone marrow or neural crest cell acquires specialized features of an endothelial cell, a thin flattened cell. A layer of such cells lines the inside surfaces of body cavities, blood vessels, and lymph vessels, making up the endothelium.
Identifier: GO:0045446
Parent terms: is a epithelial cell differentiation; part of endothelium development
Child terms with annotated genes: endothelial cell development (61); cardiac endothelial cell differentiation (6); lymphatic endothelial cell differentiation (9); blood vessel endothelial cell differentiation (10); endothelial cell fate commitment (9)
Aspect: biological process
Evidence codes: IBA biological aspect of ancestor; IDA direct assay; IEA electronic annotation; IEP expression pattern; IMP mutant phenotype; ISO sequence orthology; ISS sequence or structural similarity

Genes annotated directly (14):
- Cxcr4 (C-X-C motif chemokine receptor 4): involved in, IMP PMID:24955809
- Fbn1 (fibrillin 1): involved in, IEA; ISO
- Fstl1 (follistatin-like 1): involved in, ISS; ISO
- Fzd4 (frizzled class receptor 4): acts upstream of or within, ISO
- Kdm6b (lysine demethylase 6B): involved in, IEA; ISO
- Kdr (kinase insert domain receptor): acts upstream of or within, ISO | involved in, IBA
- Mesp1 (mesoderm posterior bHLH transcription factor 1): involved in, IEA; ISO
- Ndp (norrin cystine knot growth factor NDP): acts upstream of or within, ISO
- Notch4 (notch receptor 4): involved in, IDA PMID:10964583
- Prox1 (prospero homeobox 1): acts upstream of or within, ISO
- Ptn (pleiotrophin): involved in, IEP PMID:20830586
- S1pr1 (sphingosine-1-phosphate receptor 1): involved in, IEP PMID:7959012
- Set (Set nuclear proto-oncogene): involved in, ISO
- Setsip (SET like protein): involved in, ISO

Further genes annotated to more specific terms (80):
Abcb1b, Acvr1, Acvr2b, Acvrl1, Afdn, Agt, Amotl2, Arhgef26, Bmpr2, Ccm2, Cdh5, Cldn1, Cldn3, Cldn5, Clic4, Cnmd, Col12a1, Col18a1, Cul3, Dll1, Dmd, Dsp, Ezr, F11r, F2rl1,
Fasn, Flvcr2, Foxp3, Gpx1, Hapln2, Heg1, Hey1, Hey2, Hoxa13, Hpse, Icam1, Id1, Ift88, Kctd10, Lipa, Magi1, Marveld2, Met, Mir874, Msn, Myadm, Myd88, Notch1, Nr2f2, Nrg1,
Pde2a, Pde4d, Pdpn, Pecam1, Plod3, Ppp1r16a, Ppp1r16b, Prox2, Ptprs, Rap1a, Rap1b, Rap2c, Rapgef1, Rapgef2, Rapgef3, Rbpj, Rdx, Robo4, Smad4, Sox17, Sox18, Sptbn4, Stc1, Tie1, Tjp1,
Tjp2, Tmem100, Tnmd, Ubiad1, Vezf1
